Pathway: Methionine Adenosyltransferase Deficiency
Species: Mus musculus
Database: SMPDB, Enrichment Map gene sets
Identifier: SMP0000221
Note: members projected from human orthologs

Genes (15):
Msrb2, Shmt1, Chdh, Il4i1, Mat2a, Mars1, Srm, Mthfr, Cbs, Msrb3, Mtap, Cth, Mat2b, Dnmt1, Bhmt
